# single-stranded DNA-dependent ATP-dependent DNA helicase complex

Organism: Candida parapsilosis CDC317
Source: Gene Ontology annotations
Aspect: cellular component
Evidence codes: IEA electronic annotation

A protein complex that possesses single-stranded DNA-dependent DNA helicase activity.

Genes annotated directly (1):
- SKP1 (SCF ubiquitin ligase subunit): part of, IEA

Identifier: GO:0017117
Synonyms: ssDNA-dependent ATP-dependent DNA helicase complex
Parent terms: is a DNA helicase complex
